NONHSAG054550
Homo sapiens, miEAA, NPInter mature

microRNAs (10):
- hsa-miR-204-3p
- hsa-miR-211-3p
- hsa-miR-331-3p
- hsa-miR-149-3p
- hsa-miR-125b-5p
- hsa-miR-4319
- hsa-miR-125a-3p
- hsa-miR-212-5p
- hsa-miR-6893-3p
- hsa-miR-370-3p
